Organism: Homo sapiens
Source: Harmonizome dataset Sanger Dependency Map Cancer Cell Line Proteomics
Set type: cell line
Association: gene-cell line associations by differential expression of genes across cell lines
Measurement: protein expression by mass spectrometry

Higher abundance (99):
SMARCB1 SMARCA1 TTYH3 SFPQ SNRPE MTA2 BAZ1B PCBP3 UCP1 G3BP1 HMGN1 FCRLA ARID2 BNIP1 FADS1 SNRNP70 TYK2 NPM1 DHX30 EXOSC4 MAPT NDUFAB1 HNRNPAB CKAP5 HNRNPC
SRSF3 G3BP2 PUF60 COQ6 SLFN11 PPHLN1 FUS HNRNPK LUC7L HSPA8 CAPRIN1 MATR3 HNRNPU HNRNPH1 INTS3 SNRPA1 ZNF385A ZIC2 KIF20A COX4I1 FHL3 TRMT2B HNRNPL HNRNPM TIPE3
SNRPD2 SMARCD1 FADS2 GLG1 DDX23 PCBP2 SNX18 POLR2F IGF2BP1 HERC2 KPNA2 INPP5F IL1RAP RBM42 CRCP SPIN1 PTBP2 CYP51A1 PLD3 DDX5 FDX1 GTF2I NONO RNF2 PRPH
PPP1CC NECAB2 SS18 TREX1 SLAIN1 SRSF7 GPATCH4 ATXN10 PNISR KPNB1 LARP4 HDAC2 MEX3A BUD31 ACTL6A CPSF6 TIAL1 SNRPF POGZ TFCP2 FCGRT MRPL14 EPHB4 PTCD1

Lower abundance (98):
AAR2, ACAD10, ACADM, ACOT8, AKAP13, AKT2, ANTXR2, ATP11A, C1orf159, C2CD2, CD46, CDH2, CEP97, CERCAM, CLIP1, CPSF7, CRELD2, CTSA, DCTN6, EHBP1L1, EIF4A2, ERVK-5, FBXO7, FOXRED1, FTSJ1,
FUT8, GHITM, GLMN, GLTP, GNG12, HEBP2, HLA-C, HMGN4, HSCB, IFT74, JUN, KEAP1, KIF13B, KIR2DS3, KLRG2, LOC105375686, LOC105376171, LRRC8D, MACF1, MAST4, MYOF, NACAD, NAGLU, NCEH1, NLRP1,
NR4A2, NT5DC3, OSGEPL1, PACS1, PAH, PDLIM1, PECR, PEX11B, PFKL, PGM2L1, PI4K2B, PLEKHA5, PPP4C, PPP6R1, RAB39A, RAF1, RALBP1, RICTOR, RPP14, SEL1L, SH3GLB1, SLC25A20, SMTN, SNX15, STX3,
STX4, SUMF1, SYNM, SYVN1, TAF3, TAF8, TMEM123, TRAM1, TRAPPC4, TRPC3, TXLNG, URI1, UROS, USP8, VPS37B, WDR4, WLS, YIPF1, ZBTB7B, ZC3HAV1, ZNF740, ZNHIT3, ZNRF2

Gene list: ES8
Link: https://cellmodelpassports.sanger.ac.uk/passports/SIDM00261
